# TSSK4 (testis specific serine kinase 4)

Organism: Homo sapiens
Source: KEA3, prePPI library
Content: binding partners predicted by PrePPI

Interacting proteins (265):
RIPK1, TRIB3, PRKCQ, SMARCA4, GRK7, RIPK3, PRKCD, TLK2, MAP3K4, MAPK11, DAPK1, PLS3, CAMKK2, PSMD4, TFAP4, AKT1, FKBP1A, PRKCE, CAMK2D, SMURF2, PRR30, MAPK1, TGFBR1, MAPKAPK2, MAP2K7,
MAPK3, TNK2, TRAF2, RIPK2, GNAL, MARK4, SUMO1, CHEK1, ULK4, WNK2, PLK1, LIMK1, KSR1, CDK7, CLK3, TRIB2, MAPK15, MAPK12, ERBB3, PRKACA, SIRT1, TRIO, MAP3K13, IRAK1, ERN2,
TSSK1B, FGFR2, MATK, ILK, PRKCB, NFKBIA, STAT1, JAK2, ADRB2, ICAM1, PTK2B, PAK1, IKBKB, PAK2, PKN3, AURKC, SMARCB1, HSP90AA1, CCND2, NEK11, PRKACB, TRAF5, GSK3B, PPARGC1A, PSKH1,
ATM, SGK1, AMHR2, CHUK, RPS6KA2, LCK, IRAK2, MAP3K15, WDR33, SGK2, TSSK3, CSNK2A2, SCYL1, CCND1, EIF2AK3, KALRN, CSNK2A1, DUSP13B, PRKCA, CDK9, TRIB1, SRMS, NEK9, GRK5, PRKAG1,
NEK6, RB1, STK25, AKT2, DYRK1B, PTEN, NOTCH1, TRAF6, RPS6KB1, ADD2, PAK3, RBBP4, STAT3, CDK4, CCNE1, TTBK1, EP300, FLT4, DCLK3, IKBKG, CSNK1E, PRKCG, MAP3K10, MAP3K11, PLK5,
TESK1, LIMK2, PIM1, PRKAR2B, BARD1, CSNK2B, PRKACG, RPS6KA3, MAP3K5, ABRA, PIK3R4, ARRB2, RET, HIPK4, PRKCZ, PSKH2, BUB1B, TSSK6, PRKD1, PHKG2, PRKAA1, GRB2, HDAC4, CREB1, FN1,
WNK4, BMX, INSRR, GNAS, EPB41, MARK2, PSMD10, MAST1, TSSK2, CDK6, GRK4, RPS6KA1, MAP3K14, PRKCI, TGFBR2, SMAD3, NEK8, EGFR, LATS2, GRK2, PKN1, MAP4K1, MAPK8IP3, STK11, CDK2,
MASTL, PLK3, RELA, CAMK2B, GNAO1, PRKAR2A, DAPK3, PRKAR1B, MAP3K2, MAPK6, AURKA, CDKL2, H2AX, CAMKK1, DYRK1A, DAPK2, KIT, PDPK1, PRKG2, MAP3K8, MAP3K3, APP, SNRK, ARHGEF2, NRBP1,
STK36, ROS1, RARA, GRK1, ESR1, ABL2, CDKL3, EFCAB6, LATS1, PRKD2, RNF31, CCNA1, VRK1, SPEG, YWHAE, ASZ1, CCND3, GSK3A, STK4, HSPA2, CAMK1, TSSK4, CAMK2A, JAK1, CDK5R1,
BMPR1B, MARK3, EPB41L5, MYLK2, ULK2, VTN, BCL3, PRKG1, STK32C, PHKG1, MAK, OXSR1, DMPK, IKBKE, TESK2, CDKN2A, PDGFRB, MAP3K12, PON1, NPM1, BMPR2, PAK4, ROCK1, IRAK3, SPAG16,
ALK, STKLD1, CDK1, NFKBID, MYLK, PTK6, TRAF1, SRC, CCNB1, GUCY2F, MKNK1, HIPK2, BTRC, ROCK2, MAST2
